# normal growth during cellular response to DNA damage

Organism: Schizosaccharomyces pombe
Source: PomBase single-locus phenotype annotations

A cell population growth phenotype in which vegetative cells grow normally (i.e. indistinguishably from wild type) during a cellular response to DNA damage.

Genes whose perturbation gives this phenotype (1):
- sfr1 (DNA recombination mediator Sfr1): sfr1-4A (amino_acid_mutation, Not assayed or wild type, cell growth assay) PMID:32204793; sfr1-3A (amino_acid_mutation, Not assayed or wild type, cell growth assay) PMID:32204793; sfr1-7A (amino_acid_mutation, Not assayed or wild type, cell growth assay) PMID:32204793

Identifier: FYPO:0007346
Synonyms: normal cell population growth during cellular response to DNA damage; normal vegetative cell population growth during cellular response to DNA damage
Parent terms: is a normal vegetative cell population growth
